Gene set: H3K36me3_Brain Substantia Nigra
Species: Homo sapiens
Database: Harmonizome dataset Roadmap Epigenomics Histone Modification Site Profiles
Set type: histone modification site profile
Association: gene-histone modification site profile associations by modification of histone near gene in cell or tissue
Measurement: histone DNA-binding by ChIP-seq

Genes (155):
ANKZF1, ATG9A, ATRIP, BRICD5, CAD, CFAP119, CYB5D1, CYCSP52, DDI2, DEPP1, DNAJB7, DQX1, DSTNP2, DYRK1B, EBLN2, EEF1G, FAM174C, GDI1, HYPK, ILK, INE1, KBTBD4, LOC100129034, LOC100130357, LOC100130705,
LOC100506469, LOC728024, MAMDC4, MGC16142, MIR103A2, MIR103B1, MIR103B2, MIR1234, MIR1238, MIR1287, MIR1301, MIR186, MIR21, MIR2467, MIR3064, MIR30D, MIR3127, MIR3132, MIR3192, MIR3620, MIR3654, MIR3658, MIR4305, MIR4315-1, MIR4315-2,
MIR451A, MIR451B, MIR4653, MIR4656, MIR4657, MIR4667, MIR4672, MIR4685, MIR4701, MIR4721, MIR4743, MIR4747, MIR4758, MIR5047, MIR553, MIR558, MIR568, MIR641, MIR647, MIR671, MIR769, MIR922, MRPS16, MVP, NAA38,
NBPF10, NCOA1, NDUFS3, PCDHB8, POLR2C, POLR2I, PSMC3IP, PTPRA, RBM33, RGL4, RMDN2, RNF167, ROCK1P1, RPL13P5, RRP8, SCAMP3, SCARNA1, SCARNA11, SCARNA15, SCARNA20, SCARNA21, SCARNA5, SCARNA9, SDHD, SEC16B,
SERINC4, SLC25A11, SNORA10, SNORA11, SNORA25, SNORA29, SNORA41, SNORA62, SNORA67, SNORA70, SNORA70G, SNORA71B, SNORD105B, SNORD115-24, SNORD116-24, SNORD116-8, SNORD138, SNORD1B, SNORD22, SNORD23, SNORD29, SNORD30, SNORD31, SNORD35A, SNORD38B,
SNORD42A, SNORD47, SNORD66, SNORD69, SNORD72, SNORD81, SNORD83B, SNORD87, SNORD88A, SNORD88B, SNORD97, SNORD99, SPACDR, SRRM5, TAS2R4, TBCB, TET3, TIMM8B, TMED6, TMEM147, TRIM78P, TXNRD3, TYRO3P, USP21, UTP14C,
ZBED10P, ZNF117, ZNF134, ZNF439, ZNHIT2
